# BETA-CCM

Organism: Homo sapiens
Source: Probes & Drugs

Targets (31):
- PKM (pyruvate kinase M1/2): biochemical pActivity 5.6
- GABRP (gamma-aminobutyric acid type A receptor subunit pi): biochemical pActivity 8.65
- GABRD (gamma-aminobutyric acid type A receptor subunit delta): biochemical pActivity 8.65
- GABRB3 (gamma-aminobutyric acid type A receptor subunit beta3): biochemical pActivity 8.65
- NPSR1 (neuropeptide S receptor 1): biochemical pActivity 4.5
- GABRA5 (gamma-aminobutyric acid type A receptor subunit alpha5): biochemical pActivity 8.65
- PHKA2 (phosphorylase kinase regulatory subunit alpha 2): biochemical pActivity 4.6
- GABRQ (gamma-aminobutyric acid type A receptor subunit theta): biochemical pActivity 8.65
- PMP22 (peripheral myelin protein 22): biochemical pActivity 4.17
- GABRA6 (gamma-aminobutyric acid type A receptor subunit alpha6): biochemical pActivity 5.36
- CYP3A4 (cytochrome P450 family 3 subfamily A member 4): biochemical pActivity 4.8
- GABRB2 (gamma-aminobutyric acid type A receptor subunit beta2): biochemical pActivity 8.65
- GABRB1 (gamma-aminobutyric acid type A receptor subunit beta1): biochemical pActivity 8.65
- PDE5A (phosphodiesterase 5A): biochemical pActivity 6.1
- KDM4E (lysine demethylase 4E): biochemical pActivity 4.6
- GABRA1 (gamma-aminobutyric acid type A receptor subunit alpha1): biochemical pActivity 8.85
- MAPT (microtubule associated protein tau): biochemical pActivity 7.2
- GABRA3 (gamma-aminobutyric acid type A receptor subunit alpha3): biochemical pActivity 7.14
- CYP1A2 (cytochrome P450 family 1 subfamily A member 2): biochemical pActivity 6.2
- LMNA (lamin A/C): biochemical pActivity 9.0
- GABRA2 (gamma-aminobutyric acid type A receptor subunit alpha2): biochemical pActivity 8.65
- GABRG1 (gamma-aminobutyric acid type A receptor subunit gamma1): biochemical pActivity 8.65
- HPGD (15-hydroxyprostaglandin dehydrogenase): biochemical pActivity 4.45
- CYP2C19 (cytochrome P450 family 2 subfamily C member 19): biochemical pActivity 5.4
- GABRG3 (gamma-aminobutyric acid type A receptor subunit gamma3): biochemical pActivity 8.65
- GABRE (gamma-aminobutyric acid type A receptor subunit epsilon): biochemical pActivity 8.65
- ALDH1A1 (aldehyde dehydrogenase 1 family member A1): biochemical pActivity 4.47
- HSD17B10 (hydroxysteroid 17-beta dehydrogenase 10): biochemical pActivity 4.55
- GABRG2 (gamma-aminobutyric acid type A receptor subunit gamma2): biochemical pActivity 8.65
- GABRA4 (gamma-aminobutyric acid type A receptor subunit alpha4): biochemical pActivity 8.65
- ACHE (acetylcholinesterase (Yt blood group)): biochemical pActivity 4.2
